Organism: Xenopus tropicalis
Source: Alliance of Genome Resources disease annotations
Evidence codes: IEA electronic annotation

Associated genes (57):
- crygdl.24 (crystallin gamma D like gene 24): implicated via orthology, IEA based on CRYGC (Hsa), Crygc (Mmu), Crygd (Mmu)
- LOC116406455 (gamma-crystallin-1-like): implicated via orthology, IEA based on CRYGC (Hsa), Crygc (Mmu)
- LOC101731560 (gamma-crystallin-4): implicated via orthology, IEA based on CRYGC (Hsa), Crygc (Mmu)
- crygdl.35 (crystallin gamma D like gene 35): implicated via orthology, IEA based on Crygd (Mmu)
- LOC108644466 (gamma-crystallin-4): implicated via orthology, IEA based on CRYGC (Hsa), Crygc (Mmu)
- LOC116412008 (gamma-crystallin-1-like): implicated via orthology, IEA based on CRYGC (Hsa), Crygc (Mmu), Crygd (Mmu)
- crygdl.15 (crystallin gamma D like gene 15): implicated via orthology, IEA based on CRYGC (Hsa), Crygc (Mmu)
- cryga.6 (crystallin gamma a gene 6): implicated via orthology, IEA based on CRYGC (Hsa), Crygc (Mmu)
- LOC100490813 (gamma-crystallin-4): implicated via orthology, IEA based on CRYGC (Hsa), Crygc (Mmu)
- crygdl.5 (crystallin gamma D like gene 5): implicated via orthology, IEA based on CRYGC (Hsa), Crygc (Mmu), Crygd (Mmu)
- LOC100492272 (gamma-crystallin-4-like): implicated via orthology, IEA based on CRYGC (Hsa), Crygc (Mmu)
- cryga.2 (crystallin gamma a gene 2): implicated via orthology, IEA based on CRYGC (Hsa), Crygc (Mmu), Crygd (Mmu)
- LOC116412116 (gamma-crystallin-1-like): implicated via orthology, IEA based on Crygd (Mmu)
- LOC116412112 (gamma-crystallin-1-like): implicated via orthology, IEA based on CRYGC (Hsa), Crygc (Mmu), Crygd (Mmu)
- LOC100490478 (gamma-crystallin-4): implicated via orthology, IEA based on CRYGC (Hsa), Crygc (Mmu)
- crygdl.47 (crystallin gamma D like gene 47): implicated via orthology, IEA based on Crygd (Mmu)
- crygdl.28 (crystallin gamma D like gene 28): implicated via orthology, IEA based on CRYGC (Hsa), Crygc (Mmu), Crygd (Mmu)
- crygdl.12 (crystallin gamma D like gene 12): implicated via orthology, IEA based on CRYGC (Hsa), Crygc (Mmu), Crygd (Mmu)
- crygdl.43 (crystallin gamma D like gene 43): implicated via orthology, IEA based on Crygd (Mmu)
- cryga.4 (crystallin gamma a gene 4): implicated via orthology, IEA based on CRYGC (Hsa), Crygd (Mmu)
- crygdl.37 (crystallin gamma D like gene 37): implicated via orthology, IEA based on CRYGC (Hsa), Crygc (Mmu), Crygd (Mmu)
- cryga.7 (crystallin gamma a gene 7): implicated via orthology, IEA based on CRYGC (Hsa), Crygc (Mmu), Crygd (Mmu)
- crygdl.9 (crystallin gamma D like gene 9): implicated via orthology, IEA based on CRYGC (Hsa), Crygc (Mmu)
- crygdl.29 (crystallin gamma D like gene 29): implicated via orthology, IEA based on Crygd (Mmu)
- LOC116406504 (gamma-crystallin-1-like): implicated via orthology, IEA based on Crygd (Mmu)
- crygdl.40 (crystallin gamma D like gene 40): implicated via orthology, IEA based on CRYGC (Hsa), Crygc (Mmu), Crygd (Mmu)
- LOC116412119 (gamma-crystallin-1-like): implicated via orthology, IEA based on CRYGC (Hsa), Crygc (Mmu), Crygd (Mmu)
- crygdl.6 (crystallin gamma D like gene 6): implicated via orthology, IEA based on CRYGC (Hsa), Crygc (Mmu)
- crygdl.2 (crystallin gamma D like gene 2): implicated via orthology, IEA based on Crygd (Mmu)
- LOC116406474 (gamma-crystallin-1-like): implicated via orthology, IEA based on CRYGC (Hsa), Crygc (Mmu)
- crygdl.22 (crystallin gamma D like gene 22): implicated via orthology, IEA based on Crygd (Mmu)
- crygdl.48 (crystallin gamma D like gene 48): implicated via orthology, IEA based on CRYGC (Hsa), Crygc (Mmu)
- crygdl.44 (crystallin gamma D like gene 44): implicated via orthology, IEA based on CRYGC (Hsa), Crygc (Mmu), Crygd (Mmu)
- crygdl.33 (crystallin gamma D like gene 33): implicated via orthology, IEA based on CRYGC (Hsa), Crygc (Mmu), Crygd (Mmu)
- cryga.3 (crystallin gamma a gene 3): implicated via orthology, IEA based on CRYGC (Hsa), Crygc (Mmu), Crygd (Mmu)
- LOC100490647 (gamma-crystallin-4): implicated via orthology, IEA based on CRYGC (Hsa), Crygc (Mmu)
- crygbl.2 (crystallin gamma B like gene 2): implicated via orthology, IEA based on CRYGC (Hsa), Crygc (Mmu)
- crygdl (crystallin gamma D like gene 1): implicated via orthology, IEA based on CRYGC (Hsa), Crygc (Mmu)
- crygdl.23 (crystallin gamma D like gene 23): implicated via orthology, IEA based on Crygd (Mmu)
- crygdl.27 (crystallin gamma D like gene 27): implicated via orthology, IEA based on CRYGC (Hsa), Crygc (Mmu), Crygd (Mmu)
- crygdl.14 (crystallin gamma D like gene 14): implicated via orthology, IEA based on CRYGC (Hsa), Crygc (Mmu)
- cryga (crystallin gamma a gene 1): implicated via orthology, IEA based on CRYGC (Hsa), Crygd (Mmu)
- LOC101731848 (gamma-crystallin-4): implicated via orthology, IEA based on CRYGC (Hsa), Crygc (Mmu)
- LOC101731166 (gamma-crystallin-4): implicated via orthology, IEA based on CRYGC (Hsa), Crygc (Mmu)
- crygdl.11 (crystallin gamma D like gene 11): implicated via orthology, IEA based on Crygd (Mmu)
- crygdl2.2 (crystallin gamma D like 2 gene 2): implicated via orthology, IEA based on CRYGC (Hsa), Crygc (Mmu)
- crygdl.16 (crystallin gamma D like gene 16): implicated via orthology, IEA based on CRYGC (Hsa), Crygc (Mmu)
- crygdl.32 (crystallin gamma D like gene 32): implicated via orthology, IEA based on Crygd (Mmu)
- crygdl.34 (crystallin gamma D like gene 34): implicated via orthology, IEA based on CRYGC (Hsa), Crygc (Mmu), Crygd (Mmu)
- LOC100490987 (gamma-crystallin-4): implicated via orthology, IEA based on CRYGC (Hsa), Crygc (Mmu)
- crygdl.30 (crystallin gamma D like gene 30): implicated via orthology, IEA based on Crygd (Mmu)
- crygdl.13 (crystallin gamma D like gene 13): implicated via orthology, IEA based on CRYGC (Hsa), Crygc (Mmu)
- LOC101731459 (gamma-crystallin-4): implicated via orthology, IEA based on CRYGC (Hsa), Crygc (Mmu)
- crygdl.25 (crystallin gamma D like gene 25): implicated via orthology, IEA based on CRYGC (Hsa), Crygc (Mmu)
- crygdl.7 (crystallin gamma D like gene 7): implicated via orthology, IEA based on CRYGC (Hsa), Crygc (Mmu), Crygd (Mmu)
- crygdl.31 (crystallin gamma D like gene 31): implicated via orthology, IEA based on CRYGC (Hsa), Crygc (Mmu)
- crygdl.19 (crystallin gamma D like gene 19): implicated via orthology, IEA based on Crygd (Mmu)

Disease: cataract 2 multiple types
A cataract that has material basis in heterozygous mutation in the CRYGC gene on chromosome 2q33.
Identifier: DOID:0110235
Synonyms: CATARACT 2, COPPOCK-LIKE; cataract 2 multiple types with or without microcornea; Cataract, Coppock-Like; Cataract, Embryonic Nuclear; CCL; CRYGC-RELATED CONDITION
Parent terms: is a autosomal dominant disease; is a cataract
